Organism: Danio rerio
Source: Gene Ontology annotations
Aspect: molecular function
Evidence codes: IBA biological aspect of ancestor; IEA electronic annotation; ISS sequence or structural similarity

Genes annotated directly (3):
- aldh9a1b: enables, IEA; ISS; IBA
- aldh9a1a.1: enables, IEA; ISS; IBA
- aldh9a1a.2: enables, IEA

GO term: 4-trimethylammoniobutyraldehyde dehydrogenase (NAD+) activity
Catalysis of the reaction: 4-(trimethylamino)butanal + NAD+ + H2O = 4-(trimethylamino)butanoate + NADH + 2 H+.
Identifier: GO:0047105
Parent terms: is a aldehyde dehydrogenase (NAD+) activity
